Disease: dilated cardiomyopathy 1D
Species: Xenopus tropicalis
Database: Alliance of Genome Resources disease annotations
Description: A dilated cardiomyopathy that has material basis in mutation in the TNNT2 gene on chromosome 1q32.
Identifier: DOID:0110426
Synonyms: CMD1D
Parent terms: is a autosomal dominant disease; is a dilated cardiomyopathy
Evidence codes: IEA electronic annotation

Associated genes (1):
- tnnt2 (troponin T2, cardiac type): implicated via orthology, IEA based on TNNT2 (Hsa), Tnnt2 (Mmu)
